Organism: Gallus gallus
Source: Gene Ontology annotations
Aspect: biological process
Evidence codes: IEA electronic annotation; ISS sequence or structural similarity

Genes annotated directly (4):
- PRTFDC1 (phosphoribosyl transferase domain containing 1): involved in, IEA
- ADK (adenosine kinase): involved in, IEA
- LOC769866 (hypoxanthine-guanine phosphoribosyltransferase-like): involved in, IEA
- HPRT1 (hypoxanthine phosphoribosyltransferase 1): involved in, IEA; ISS

GO term: purine ribonucleoside salvage
Any process which produces a purine nucleoside from derivatives of it, without de novo synthesis.
Identifier: GO:0006166
Parent terms: is a purine-containing compound salvage; is a nucleoside salvage; is a purine ribonucleoside biosynthetic process
